Ifi44
Mus musculus, miEAA, miRTarBase mature

microRNAs (9):
- mmu-miR-1970
- mmu-miR-338-5p
- mmu-miR-466d-5p
- mmu-miR-466i-5p
- mmu-miR-466k
- mmu-miR-466l-5p
- mmu-miR-574-5p
- mmu-miR-599
- mmu-miR-668-3p
